GO term: chemokine (C-C motif) ligand 2 binding
Species: Canis lupus familiaris
Database: Gene Ontology annotations
Description: Binding to chemokine (C-C motif) ligand 2.
Identifier: GO:0035715
Synonyms: CCL2 binding
Parent terms: is a C-C chemokine binding
Aspect: molecular function
Evidence codes: IEA electronic annotation

Genes annotated directly (1):
- CCR2 (C-C motif chemokine receptor 2): enables, IEA
